Organism: Homo sapiens
Source: Enrichr library Rummagene transcription factors
Set type: gene sets mined from supplementary tables of open-access papers
Resource: https://rummagene.com/

Genes (39):
NOS3 OS9 P2RY12 PCSK9 PF4 PF4V1 PKN2 PKN3 PLA2G6 PLAT PLAU PLCB1 PLCB2 PLCB3 PLCB4 PLCG1 PLCG2 PLG PPP1CA PPP1CB PPP2CA PPP2CB PPP3CA PPP3CB PRKCA
PRKCD PRKCQ PRKD1 PRKD2 PRKD3 PROC PROS1 PROZ PSEN1 PTGS1 PTGS2 PTK2B PTX3 TENM1

Set: PMC3305575-1755-8794-5-7-S1.DOCX-0-NFKB2 NFKB2
Study: PMC3305575
